Organism: Homo sapiens
Source: Enrichr library GeDiPNet 2023
Set type: genes associated with a disease
Resource: http://gedipnet.bicnirrh.res.in/

Genes (153):
AKT3 APC ATM ATRX BCHE BHLHE40 BMI1 BMPR1A BRAF BRCA2 BRD2 BRD4 C11orf65 CCDC26 CCNH CD9 CDC42BPG CDK2 CDK3 CDK6 CDKN2B-AS1 CHI3L1 CREBBP CSTA CSTB
CTNND2 CTSB CTSK CXCL8 DAXX DEUP1 DNMT3A DUSP6 DYRK2 EGF EGFR EPCAM EPHB6 ERBB2 ERN1 FAN1 FAT1 FBXW7 FGFR1 FN1 FOSL2 GDNF GRIK2 GSTT1 GUCY2F
H2AX H3-3A H3C2 HEATR3 HES1 HEY1 HIF1A HRAS HSPB8 IDH1 IDH2 IFNA2 IL1B IL2 INSRR IRAK1 JAG1 JAG2 KRAS LRRC59 LTBP4 LZTR1 MACIR MAPK8 MAPKAPK3
MDM4 MET MGMT MIR4300HG MLH1 MLH3 MMP2 MMP9 MSH2 MSH6 MTOR MYC MYCN MYCNOS NCOR1 NDRG1 NF1 NLK NOTCH1 NOTCH2 NOTCH3 NRAS PDGFRA PDK2 PIK3CA
PIK3R1 PIM1 PINK1 PML PMS1 PMS2 POLE POLK POLR3B PRKCA PRKCB PRKD3 PRKN PROM1 PTEN PTK2 RAVER2 RECK RHBDF1 RPS20 RPS6KA3 RTEL1 RTEL1-TNFRSF6B RUNX1 RUNX3
SEMA4A SEPTIN14 SIK1 SLC16A8 SLC22A10 SLX4 SRPK2 SRRT SSBP2 STAG2 STKLD1 STYK1 SUZ12 TAF1L TERT TES TGFBR2 TGM2 TMEM135 TNFSF10 TP53 TP53BP1 TRIB3 TRIM33 TRMT11
VEGFA WT1 ZBTB7A

Gene set: Glioblastoma
